Organism: Homo sapiens
Source: Orphanet rare diseases and associated genes

Associated genes (2):
- CTC1 (CST telomere replication complex component 1): disease-causing germline mutation(s), PMID:22267198
- STN1 (STN1 subunit of CST complex): disease-causing germline mutation(s) (loss of function), PMID:25957586

Disease: Coats plus syndrome
Coats plus syndrome is a pleiotropic multisystem disorder characterized by retinal telangiectasia and exudates, intracranial calcification with leukoencephalopathy and brain cysts, osteopenia with predisposition to fractures, bone marrow suppression, gastrointestinal bleeding and portal hypertension. It is transmitted as an autosomal recessive disease.
Identifier: ORPHA:313838
Parent terms: is a Genetic cerebral small vessel disease; is a Rare genetic disorder with progressive retinal vasculopathy as a major feature; is a Inherited bone marrow failure disorder with immune defect; is a Rare disorder with progressive retinal vasculopathy as a major feature
